negative regulation of nodal signaling pathway
Canis lupus familiaris, Gene Ontology annotations

Any process that stops, prevents or reduces the frequency, rate or extent of nodal signaling pathway.

Identifier: GO:1900108
Synonyms: down regulation of nodal signaling; down regulation of nodal signaling pathway; down-regulation of nodal signaling; down-regulation of nodal signaling pathway; downregulation of nodal signaling; downregulation of nodal signaling pathway
Parent terms: is a negative regulation of activin receptor signaling pathway; is a regulation of nodal signaling pathway
Regulates: negatively regulates nodal signaling pathway
Aspect: biological process
Evidence codes: IBA biological aspect of ancestor; IEA electronic annotation

Genes annotated directly (3):
- CER1 (cerberus 1, DAN family BMP antagonist): involved in, IBA
- DACT2 (dishevelled binding antagonist of beta catenin 2): involved in, IBA; IEA
- DAND5 (DAN domain BMP antagonist family member 5): involved in, IBA; IEA
